# positive regulation of Toll signaling pathway

Organism: Drosophila melanogaster
Source: Gene Ontology annotations
Aspect: biological process
Evidence codes: IDA direct assay; IGI genetic interaction; IMP mutant phenotype

Any process that activates or increases the frequency, rate or extent of the Tl signaling pathway.

Genes annotated directly (23):
- dgrn (degringolade): involved in, IGI with cact, Tl PMID:28621429
- Doa (Darkener of apricot): involved in, IMP PMID:26508789
- mts (microtubule star): involved in, IGI with Gyc76C PMID:34988396
- slmb (supernumerary limbs): involved in, IMP PMID:24086459
- for (foraging): involved in, IGI with Myd88 PMID:34988396
- Sumo (Small ubiquitin like modifier): involved in, IMP PMID:26508789
- Pp2A-29B (Protein phosphatase 2A at 29B): involved in, IGI with Gyc76C PMID:34988396
- tws (twins): involved in, IGI with Gyc76C PMID:34988396
- Diap1 (Death-associated inhibitor of apoptosis 1): involved in, IMP PMID:36002459
- Dcr-2 (Dicer-2): involved in, IMP PMID:26601278
- Hrs (Hepatocyte growth factor regulated tyrosine kinase substrate): involved in, IMP PMID:20404143
- lncRNA:CR33942 (long non-coding RNA:CR33942): involved in, IMP PMID:35379744
- dx (deltex): involved in, IMP PMID:33555648
- Pitslre (pitslre): involved in, IMP PMID:26508789
- Aos1 (Activator of SUMO 1): involved in, IMP PMID:26508789
- cactin (cactin): involved in, IMP PMID:10842059
- Herc4 (HECT and RLD domain containing E3 ubiquitin ligase 4): involved in, IGI with tub PMID:26508789; IGI with pll PMID:26508789; IMP PMID:26508789
- Traf6 (TNF-receptor-associated factor 6): involved in, IDA PMID:11447260; IGI with pll PMID:11447260
- Uba2 (Ubiquitin-like activating enzyme 2): involved in, IMP PMID:26508789
- mop (myopic): involved in, IMP PMID:20404143
- Pli (Pellino): involved in, IMP PMID:10330490; IMP PMID:20117206
- asRNA:CR46018 (antisense RNA:CR46018): involved in, IMP PMID:34174242
- Gprk2 (G protein-coupled receptor kinase 2): involved in, IGI with Tl PMID:20421637; IMP PMID:20421637

Identifier: GO:0045752
Synonyms: positive regulation of Tl signaling pathway; positive regulation of Tl signalling pathway; up regulation of Toll signaling pathway; up-regulation of Toll signaling pathway; upregulation of Toll signaling pathway
Parent terms: is a regulation of Toll signaling pathway; is a positive regulation of signal transduction
Regulates: positively regulates Toll signaling pathway
